negative regulation of cellular component organization
Canis lupus familiaris, Gene Ontology annotations

Any process that stops, prevents, or reduces the frequency, rate or extent of a process involved in the formation, arrangement of constituent parts, or disassembly of cell structures, including the plasma membrane and any external encapsulating structures such as the cell wall and cell envelope.

Identifier: GO:0051129
Synonyms: down regulation of cell organization; down-regulation of cell organization; downregulation of cell organization
Parent terms: is a negative regulation of cellular process; is a regulation of cellular component organization
Regulates: negatively regulates cellular component organization
Child terms with annotated genes: negative regulation of organelle organization (203); negative regulation of very-low-density lipoprotein particle remodeling (4); negative regulation of protein-containing complex assembly (86); negative regulation of cell projection organization (63); negative regulation of syncytium formation by plasma membrane fusion (3); negative regulation of plasma lipoprotein oxidation (2); negative regulation of protein-containing complex disassembly (55); negative regulation of endocytosis (23); negative regulation of inclusion body assembly (5); negative regulation of cell-substrate junction organization (11); negative regulation of cell junction assembly (19); negative regulation of supramolecular fiber organization (91); negative regulation of extracellular matrix organization (8); negative regulation of membrane tubulation (1); negative regulation of t-circle formation (3); negative regulation of chromatin organization (8); negative regulation of synapse organization (6); negative regulation of barbed-end actin filament capping (2)
Aspect: biological process
Further genes annotated only to more specific terms: 360
Evidence codes: IEA electronic annotation

Genes annotated directly (2):
- PTEN (phosphatase and tensin homolog): involved in, IEA
- HDAC6 (histone deacetylase 6): involved in, IEA
